cell death: decreased rate (tacrolimus | tunicamycin)
Saccharomyces cerevisiae S288C, Saccharomyces Genome Database phenotype annotations

Parent terms: is a cell death: decreased rate

Genes whose perturbation gives this phenotype (4):
- PIB2 (Pib2p): null, classical genetics, reduction in the rate of cell death after lysosomal (vacuolar) membrane permeabilization (LMP) in ce PMID:26510498; overexpression, classical genetics, overexpression reduces the rate of cell death after lysosomal (vacuolar) membrane permeabilization ( PMID:26510498; overexpression, classical genetics, overexpression of C-terminally truncated Pib2 reduces the rate of cell death after lysosomal (vacuol PMID:26510498; 1 more
- MEH1 (Meh1p): null, classical genetics, reduction in the rate cell death after lysosomal (vacuolar) membrane permeabilization (LMP) in cells PMID:26510498
- GTR1 (Rag GTPase GTR1): null, classical genetics, reduction in the rate cell death after lysosomal (vacuolar) membrane permeabilization (LMP) in cells PMID:26510498; reduction of function, classical genetics, decrease in the rate of cell death after lysosomal (vacuolar) membrane permeabilization (LMP) in cel PMID:26510498
- GTR2 (Gtr2p): null, classical genetics, reduction in the rate cell death after lysosomal (vacuolar) membrane permeabilization (LMP) in cells PMID:26510498; reduction of function, classical genetics, decrease in the rate of cell death after lysosomal (vacuolar) membrane permeabilization (LMP) in cel PMID:26510498
